environment
Homo sapiens, Harmonizome dataset GeneRIF Biological Term Annotations

Set type: biological term
Association: gene-biological term associations from literature-supported statements describing functions of genes
Measurement: association by literature curation

Genes (408):
ITGAL, MIR449A, CHGB, STAT5A, APOA5, BDNF, GPR65, PI3, DMD, MIR181C, SNAP23, SERPINF2, CD8A, TIMP1, AGRP, FABP1, MCL1, PLXNB1, LILRB4, TPH1, LCN2, EPHX1, AXL, ERBB4, GPR68,
SGCA, PRKCZ, AKT1, SERPINB9, CES1, TNFSF14, LYZ, TRB, CALM1, P2RX3, TNFSF11, ITGA2B, MMP2, AHCY, GAD1, BMP2, APOE, MSH2, CRHR1, ITGA4, PVR, PHB1, CEACAM1, LRIG1, NHLRC1,
IL15, MYO7A, HMOX1, VCAM1, IL22, TLR2, CCN2, CA12, NRG1, OSM, TIMP3, DRD4, CXCL12, GRIN1, SDC1, BLVRA, ATP2C1, BRAF, CYP11A1, FBLN7, RNF8, SOX17, IMPACT, CD63, PRL,
SNCA, ELAVL1, IL10, FTO, SNRPE, CST8, THBS1, IL17A, MAPK14, KCNJ10, CDKN1B, TLR4, F11, ZNF217, CDH13, TNFSF12, VEGFA, ACP3, CTSD, AQP1, IL7, GPX4, DDIT4, TNFRSF8, CYP27A1,
IFNG, LGALS1, CFTR, SOX2, HSD11B1, TNFRSF1B, ADAM17, F13A1, PPARG, EPAS1, ATOH1, IDO1, C5AR2, SACK1H, CSTB, SEMA3B, MDC1, MIR15A, ITGB4, PPID, VEGFC, SOD1, IGF1, SGPL1, TGM2,
ADRA1D, IGFBP1, SLC6A3, TNFRSF13B, CD200R1, PAG1, HGF, IL18, MAPK3, TSC1, EZH2, MTA1, SASS6, GRK2, CCNA2, PTGS2, ITGA2, NR1I2, EIF4G1, SENP7, PRKCA, TNFSF13, CEBPB, PLG, MAOA,
NLRP3, CAMP, DSG1, SLC6A4, BAD, PTBP1, OXTR, KCNH2, RAD51, MIR27B, HMCN1, CSNK2A1, CD4, TPH2, XRCC3, MAPK1, HYOU1, NCR1, CA2, CRP, CD9, H1-5, HFE, ITGA3, FOXP3,
TGFB1, IL1B, OLR1, SMAD2, JAK2, CPA6, TRPC7, CCNE1, DDIT3, LEP, ALPP, PLAU, TSC2, ETF1, DMPK, STATH, CNR1, CCL26, HNF1A, MSTN, SHANK3, MAP3K5, NCAM1, CCR3, CYGB,
RUNX1, GADD45A, SERPINE1, CXCL8, SKP2, TP53, LRP1B, LPIN1, HSP90AA1, CCN3, MAP2K4, TTN, MIR20A, UCP2, TCAP, TRIM28, PGR, APC, TSPYL2, GGT1, MYO1C, PTGDR, ITGB3, CTSB, NFKB1,
BRCA1, GAL, TLN1, IL1A, CD226, TGFB3, IGF1R, PI4K2A, PARK7, RHOA, MIR302A, IAPP, SCGB3A2, ERCC5, STAT4, FGFR3, ADAM33, STAT3, NAMPT, MGST1, PLD1, GAD2, SLC2A1, AICDA, CDC25A,
ABCA1, TNFSF13B, EGF, MTOR, CD14, HBEGF, SOX9, RELA, ABCG2, TLR3, POU5F1, ABCB1, ADORA2A, BAX, FKBP5, ANG, PRNP, ROCK1, PPP5C, MERTK, HLA-DRB1, MIF, UBD, IFNA1, ARHGEF5,
CASR, ZNF350, PPP1R15A, DCN, BOK, MUC7, SLC7A11, HRH4, GLUD2, KLF5, FERMT3, GNB3, BMP7, MPO, ARG1, LAG3, ADRA2B, RET, CD274, HIF1A, PMAIP1, ITGB1, ICAM1, IL6, CBS,
CD209, DRD2, MBOAT4, MAPT, MEFV, C3, APP, ELANE, INS, HTR2A, EBAG9, DEFA5, ADA, SERPINH1, JUND, TF, HLA-DRB4, VIM, ITPR1, C1QBP, MGAT1, PTPN11, CTSL, EGR2, HSPA4,
CSF3, RGS5, MC4R, GPD2, NOS1, CCKAR, NR3C1, HP, CSF2, MUL1, KLF13, NFE2L2, NPSA, MMP14, PON1, ADIPOQ, CD74, COL4A1, NOD1, LYN, HLA-G, CTLA4, FLT1, ZNF827, ACO1,
LCAT, CPA4, COMT, PTEN, PTP4A1, CD200, HBE1, ESR1, A2M, MIR23A, TMBIM6, ACE, FCGR3A, TLR1, CYP2C9, COL1A1, CLIC1, HLA-DRA, FCAR, TERT, BCAP31, KCNMA1, CCL11, ACTN1, MAPKAPK2,
SAA1, SFTPA1, HSD11B2, GLRA1, PTGES, PPARGC1A, TFPI2, NF1, CDKN2A, GNPTG, MMP9, FMO1, TNF, WNT3A, CFH, SRC, GRIA1, OGG1, IL1R1, GAS6, IGFBP3, DFFB, ST14, TM4SF5, CCL17,
TSLP, CCND1, NGB, STAU1, ERBB2, CHGA, VWF, CHRNA5
